microRNA set: branching morphogenesis of an epithelial tube (GO:0048754)
Species: Rattus norvegicus
Database: miEAA, GO Annotations indirect mature

microRNAs (10):
- rno-miR-1-3p
- rno-miR-150-5p
- rno-miR-203a-3p
- rno-miR-206-3p
- rno-miR-29a-3p
- rno-miR-29b-3p
- rno-miR-30b-5p
- rno-miR-320-3p
- rno-miR-34a-3p
- rno-miR-34a-5p
